# inviable after spore germination, single or double cell division, spherical cell with cell lysis

Organism: Schizosaccharomyces pombe
Source: PomBase single-locus phenotype annotations

A phenotype in which a spore germinates to produce a cell that is spherical, and undergoes one or two rounds of cell division before all cells die, and some cells lyse.

Genes whose perturbation gives this phenotype (1):
- mob2 (protein kinase activator Mob2): mob2delta (deletion, microscopy) PMID:12456722

Identifier: FYPO:0006194
Synonyms: inviable following spore germination, single or double cell division, spherical cell with cell lysis; inviable germinated spore, single or double cell division, spherical cell with cell lysis; lethal after spore germination, single or double cell division, spherical cell with cell lysis
Parent terms: is a inviable after spore germination, single or double cell division, abnormal cell shape
